# GNF-Pf-4325

Organism: Homo sapiens
Source: DSigDB
Evidence: PubChem bioassay activity

Targets (21):
- ADRB2 (adrenoceptor beta 2)
- CFTR (CF transmembrane conductance regulator)
- EPAS1 (endothelial PAS domain protein 1)
- HIF1A (hypoxia inducible factor 1 subunit alpha)
- IDH1 (isocitrate dehydrogenase (NADP(+)) 1): Potency 1.8356 uM
- IL1B (interleukin 1 beta)
- MITF (melanocyte inducing transcription factor)
- NCOA1 (nuclear receptor coactivator 1)
- NCOA2 (nuclear receptor coactivator 2)
- NCOA3 (nuclear receptor coactivator 3)
- NFE2L2 (NFE2 like bZIP transcription factor 2): Potency 0.4611 uM; Potency 1.4581 uM
- NOD2 (nucleotide binding oligomerization domain containing 2)
- NR2E3 (nuclear receptor subfamily 2 group E member 3)
- NR2F2 (nuclear receptor subfamily 2 group F member 2)
- NR5A1 (nuclear receptor subfamily 5 group A member 1)
- NR5A2 (nuclear receptor subfamily 5 group A member 2)
- PRNP (prion protein (Kanno blood group))
- RIPK2 (receptor interacting serine/threonine kinase 2)
- SMAD3 (SMAD family member 3): Potency 0.082 uM; Potency 0.1032 uM; Potency 0.1122 uM
- TDP1 (tyrosyl-DNA phosphodiesterase 1): Potency 0.0164 uM; Potency 0.0531 uM; Potency 0.075 uM; Potency 0.206 uM
- TNFRSF10B (TNF receptor superfamily member 10b)
